# P00037 Ionotropic glutamate receptor pathway

Organism: Rattus norvegicus
Source: miEAA, miRWalk Pathways mature

microRNAs (5):
rno-miR-128-3p, rno-miR-132-3p, rno-miR-146a-5p, rno-miR-181a-5p, rno-miR-494-3p
